Organism: Homo sapiens
Source: Human Phenotype Ontology gene annotations

Genes with this phenotype in their diseases (4):
- ADGRG1 (adhesion G protein-coupled receptor G1): Bilateral perisylvian polymicrogyria (ORPHA:98889, frequent)
- PI4KA (phosphatidylinositol 4-kinase alpha): Bilateral perisylvian polymicrogyria (ORPHA:98889, frequent)
- SRPX2 (sushi repeat containing protein X-linked 2): Bilateral perisylvian polymicrogyria (ORPHA:98889, frequent)
- TFE3 (transcription factor binding to IGHM enhancer 3): intellectual developmental disorder, X-linked, syndromic, with pigmentary mosaicism and coarse facies (OMIM:301066, 1/2)

Phenotype: EEG with parietal focal spikes
EEG with focal sharp transient waves of a duration less than 80 msec in the parietal region.
Identifier: HP:0012017
Parent terms: is a EEG with focal spikes; is a EEG with parietal epileptiform discharges
